GO term: negative regulation of hypoxia-induced intrinsic apoptotic signaling pathway
Species: Danio rerio
Database: Gene Ontology annotations
Description: Any process that stops, prevents or reduces the frequency, rate or extent of hypoxia-induced intrinsic apoptotic signaling pathway.
Identifier: GO:1903298
Synonyms: down regulation of intrinsic apoptotic signaling pathway in response to hypoxia; down-regulation of intrinsic apoptotic signaling pathway in response to hypoxia; downregulation of intrinsic apoptotic signaling pathway in response to hypoxia; negative regulation of hypoxic stress-induced intrinsic apoptotic signaling pathway; negative regulation of intrinsic apoptotic signaling pathway in response to hypoxia
Parent terms: is a negative regulation of cellular response to hypoxia; is a regulation of hypoxia-induced intrinsic apoptotic signaling pathway; is a negative regulation of intrinsic apoptotic signaling pathway
Regulates: negatively regulates intrinsic apoptotic signaling pathway in response to hypoxia
Aspect: biological process
Evidence codes: IBA biological aspect of ancestor

Genes annotated directly (1):
- hyou1 (hypoxia up-regulated 1): involved in, IBA
